Gene list: Dyssomnia
Species: Homo sapiens
Database: Enrichr library GeDiPNet 2023
Set type: genes associated with a disease
Resource: http://gedipnet.bicnirrh.res.in/

Genes (167):
ADH1C, ADNP, AGA, AIFM1, AIMP1, ARNT2, ARX, ASPA, ASXL3, ATAD1, ATAD3A, ATXN10, ATXN2, ATXN3, ATXN8OS, B3GALNT2, BSCL2, CASK, CC2D1A, CDH23, CDKL5, CHD8, CISD2, CLIP1, CORIN,
CRADD, CRBN, CTNNB1, DBH, DCPS, DCTN1, DDC, DEAF1, DNAJC13, EDC3, EHMT1, EIF4G1, EML1, EPG5, EPM2A, EZR, FBXO31, FBXO7, FERRY3, FGFR1, FLII, FLT1, FMN2, FRRS1L, GABBR2,
GATAD2B, GBA1, GCH1, GIGYF2, GLRA1, GLRB, GLUD2, GNAO1, GNS, GPHN, GRIK2, HDAC4, HDAC8, HDC, HESX1, HGSNAT, HIBCH, HNMT, IDUA, IQSEC2, KCNA1, KDM5B, KMT2A, LHX3, LHX4,
LIAS, LINS1, LMAN2L, LRRK2, MAN1B1, MAPT, MBD5, MBOAT7, MECP2, MED23, MED25, METTL23, MFSD8, NAGLU, NDP, NDST1, NEUROD2, NHLRC1, NIPBL, NKX2-1, NR4A2, NSDHL, NSUN2, OTX2, PGAP1,
PIGC, PIGP, PIGQ, PNKP, POU1F1, PPT1, PRNP, PROKR2, PROP1, PRSS12, RAD21, RAI1, RSRC1, RTTN, SARDH, SARS1, SATB2, SCN2A, SEPSECS, SEPTIN9, SETD5, SGSH, SIK1, SIN3A, SLC18A2,
SLC25A22, SLC2A1, SLC45A1, SLC6A5, SLC9A6, SLITRK1, SMARCC2, SMC1A, SMC3, SNCA, SNCAIP, SOX2, SOX3, SPART, SPR, ST3GAL3, STAG2, STOX1, STXBP1, TBP, TCF20, TECR, TFAP2B, THRA, THRB,
TNIK, TRAPPC9, TRHR, TRIM8, TRIO, TSHB, TSHR, TUSC3, USP8, VPS13A, VPS35, WARS2, WASHC4, WDR4, WDR45, WFS1, ZC3H14
